dislocation
Homo sapiens, Harmonizome dataset GeneRIF Biological Term Annotations

Set type: biological term
Association: gene-biological term associations from literature-supported statements describing functions of genes
Measurement: association by literature curation

Genes (24):
- CFTR (CF transmembrane conductance regulator)
- FOXRED2 (FAD dependent oxidoreductase domain containing 2)
- BCAP31 (B cell receptor associated protein 31)
- NPLOC4 (NPL4 homolog, ubiquitin recognition factor)
- HMGCR (3-hydroxy-3-methylglutaryl-CoA reductase)
- FBN1 (fibrillin 1)
- RNF139 (ring finger protein 139)
- ABL1 (ABL proto-oncogene 1, non-receptor tyrosine kinase)
- PRKCD (protein kinase C delta)
- YOD1 (YOD1 deubiquitinase)
- RYR1 (ryanodine receptor 1)
- RACK1 (receptor for activated C kinase 1)
- VCP (valosin containing protein)
- HSPA5 (heat shock protein family A (Hsp70) member 5)
- HM13 (histocompatibility minor 13)
- DERL1 (derlin 1)
- PLEC (plectin)
- UFD1 (ubiquitin recognition factor in ER associated degradation 1)
- SYVN1 (synoviolin 1)
- SERPINA1 (serpin family A member 1)
- HLA-G (major histocompatibility complex, class I, G)
- NPM1 (nucleophosmin 1)
- BAG6 (BAG cochaperone 6)
- MTHFR (methylenetetrahydrofolate reductase)
